Disease: ataxia-telangiectasia-like disorder 2
Species: Xenopus tropicalis
Database: Alliance of Genome Resources disease annotations
Description: An autosomal recessive cerebellar ataxia that is characterized by developmental delay, ataxia, and sensorineural hearing loss and that has material basis in homozygous mutation in the PCNA gene on chromosome 20p12.
Identifier: DOID:0081385
Synonyms: ATLD2; PCNA-related condition; PCNA-related progressive neurodegenerative photosensitivity syndrome
Parent terms: is a Ataxia Telangiectasia Like Disorder
Evidence codes: IEA electronic annotation

Associated genes (1):
- pcna (proliferating cell nuclear antigen): implicated via orthology, IEA based on PCNA (Hsa)
